Organism: Homo sapiens
Source: Enrichr library Jensen COMPARTMENTS
Set type: proteins located in a subcellular compartment
Resource: http://compartments.jensenlab.org/

Genes (9):
- ABCB5 (ATP binding cassette subfamily B member 5)
- ACSF3 (acyl-CoA synthetase family member 3)
- DHX40 (DEAH-box helicase 40)
- LTBP3 (latent transforming growth factor beta binding protein 3)
- MET (MET proto-oncogene, receptor tyrosine kinase)
- MLYCD (malonyl-CoA decarboxylase)
- SACK1H (scaffolding CK1 anchoring protein H)
- SLC45A2 (solute carrier family 45 member 2)
- XK (X-linked Kx blood group antigen, Kell and VPS13A binding protein)

Gene list: Tripartite ATP-independent periplasmic transporter complex
